Fibroblast, Undefined, Undefined
Mus musculus, CellMarker 2.0

Cell Ontology: CL:0000057
Papers: Cross-tissue organization of the fibroblast lineage. Nature 2021 (PMID 33981032)
Tissue: Undefined
Condition: Undefined

Marker genes (5):
- SCA1: experiment (PMID 33981032)
- Ly6c1 (lymphocyte antigen 6 family member C1): experiment (PMID 33981032)
- Col3a1 (collagen, type III, alpha 1): experiment (PMID 33981032)
- Dcn (decorin): experiment (PMID 33981032)
- Sparc (secreted acidic cysteine rich glycoprotein): experiment (PMID 33981032)
